Organism: Homo sapiens
Source: ChEA3 tissue library, breast
Content: genes co-expressed with the factor in samples of this tissue

Co-expressed genes (300):
GPR137C, RP11-286N22.8, CUBN, SLC17A7, RP11-22N12.2, CACNG2, FAM182B, SLC22A2, FRMD1, CATSPERG, GRID2, TMEM236, ZNF490, PCDHA9, L3MBTL1, GAPDHP26, FRMPD1, CES3, HTR6, SLC4A5, DUX4, PRLHR, MACROD2, PDX1, PPP5D1P,
GALR1, RP11-12A20.7, UNC80, GRIN3A, GUSBP4, CLEC4M, ACOT11, EPPIN, CTBP2P6, NPFF, SPATA31D2P, IGHVII-31-1, LRFN2, CH17-248H7.3, STAR, RP11-455G16.1, FGF13, RPL5P33, STK33, ITGB7, TOGARAM2, RP11-332G1.1, ZNF670-ZNF695, KLRD1, RP11-73M18.11,
OR6C3, ZNF471, CACNB4, OR2W5, DPY19L2P2, PIK3R5, SAPCD2P4, CCDC125, SPATA3, DUX4L25, AZIN2, RP11-793H13.10, CYB5R4, CAPS2, IZUMO1, RP11-169L17.3, SCML4, RP11-5P18.11, PATE4, KCNV1, AP000457.2, ZNF829, OR2G2, PCDHA4, RDH16,
REG3A, AC008072.1, ALG11, EPS15P1, RP11-218C23.1, H2ACP1, OR1L8, KRTAP23-1, AC006499.3, CYP3A5, SPHKAP, MTCO2P24, GS1-388B5.5, ATP10B, ZFYVE9P2, ZNF519, ZNF774, GADL1, ZNF225, AC092568.1, KCNG4, SNX18P27, IGHVII-30-1, RP11-260A9.1, FMO8P,
TMC2, CYB5R5, RP5-1121H13.1, OR10G3, INO80C, CCKAR, CFAP69, RP11-368M16.5, AL023806.1, RP11-359P18.8, OLA1P3, GLIPR1L2, TBC1D3P6, RP11-74M13.4, VGLL2, OR9G9, CEACAMP3, SLC35G4, OR13C6P, SAPCD2P2, OR7G1, SLC47A1P1, HOXB13, RP11-34H11.3, RP11-261B23.1,
POU5F1P2, CFAP92, AP000350.7, RP11-85L21.5, TMEM247, RP11-69H7.2, IGFL4, MARK2P14, TPH2, IPPKP1, RFKP1, CSTP1, GGN, RP5-1025A1.2, RNFT2, RP11-357G3.1, DNAJC19P2, ZKSCAN3, ZNF674, GEMIN2P1, COX11P1, AHCYP4, ABT1P1, TRMT112P7, RP11-64C12.9,
ASCL5, DUX4L12, SLFN12L, EEF1DP8, SRIP1, SYNE3, RP11-31H15.2, CSPG4P12, RP4-657M3.2, RP11-453D16.1, EYS, RPS12P27, SALL4P5, CCDC30, IGLV3-30, CTD-2509G16.1, CCR9, HAND1, UBA52P5, RP11-308D16.2, AC073333.1, CDK2AP2P2, PABPN1L, MCF2L2, MYLK3,
TREHP1, CRIPTOP7, LRRC14, LL0XNC01-221F2.2, OR1M4P, MEI1, CDC27P3, HCRTR1, RP11-59K5.1, MTND1P26, NAGPA, MTRFR, C2orf81, HTN1, CDKL5, C4BPB, GS1-388B5.4, THAP7, OR5M12P, H2AZP1, PLA2G4D, ANHX, TNP1, MYH7, OR2S1P,
DCDC1, RP11-468E2.6, TCAF2, RP11-326L9.2, RP11-812E19.5, RP11-314A15.2, RP11-379K17.2, RP11-340I6.4, L2HGDH, RP5-879K22.1, RP11-484L7.2, TTC34, RP11-876N24.1, DYNAP, CCDC144A, IGLCOR22-2, EEF1GP7, CHCHD2P8, SIGLEC8, ANKRD54P1, MTCO1P51, CCDC122, WDPCP, PAWRP1, KLHL32,
TRBVB, RP11-123G9.1, RP11-307A17.2, UBQLN4P1, C4orf36, ZNF506, STX1B, IFNWP2, APOL4, MAF, GOLGA6L6, ZNF793, CTD-2311M21.2, TMEM212, SPMIP10, THRAP3P1, RP11-438F14.10, CCDC169, SHC4, MDH1B, LINC00680, RP11-467D10.2, ASB3, ZNF605, AGBL1,
TCEANC2, RP1-31B8.1, RPS2P28, LCLAT1, ERVW-1, RHBDL3, KLHL18, ADGRF5P1, FAM228B, CROCCP1, ZSCAN30, ANKRD36BP2, RP11-111M22.2, PCDHA2, CTF1, OR2G6, CT476828.20, WI2-2334D6.1, RP11-153M7.3, ADCY2, GSG1, TBC1D32, ROCK1P1, KIR3DX1, ZNF383,
CES1P2, KLK1, SLC14A2, CA5A, Z84721.4, AKR1B15, ZNF445, BUB1B-PAK6, PARP15, RP11-10O17.1, RP11-74M13.6, NPAS3, SULT1C2, SULT1B1, RP11-12A20.6, TEX35, CCDC90B, WTIP, LLNLF-187D8.1, GUCY2F, CHRNA6, ANKLE1, POLR1HASP, SLC6A21P, ORC4

Transcription factor: ZNF585A (zinc finger protein 585A)
